# response to bacterium

Organism: Pseudomonas aeruginosa PAO1
Source: Gene Ontology annotations
Aspect: biological process
Evidence codes: IEA electronic annotation

Any process that results in a change in state or activity of a cell or an organism (in terms of movement, secretion, enzyme production, gene expression, etc.) as a result of a stimulus from a bacterium.

Genes annotated directly (2):
- PA3866 (pyocin protein): involved in, IEA
- pys2 (pyocin-S2): involved in, IEA

Further genes annotated to more specific terms (1):
pyoS5

Identifier: GO:0009617
Synonyms: response to bacteria
Parent terms: is a response to other organism
Child terms with annotated genes: defense response to bacterium (1)
